Organism: Caenorhabditis elegans
Source: Gene Ontology annotations
Aspect: biological process
Evidence codes: IMP mutant phenotype

Genes annotated directly (1):
- grk-2 (G protein-coupled receptor kinase 2): involved in, IMP PMID:28968387

Further genes annotated to more specific terms (1):
Y39A1A.21

GO term: positive regulation of cation channel activity
Any process that activates or increases the frequency, rate or extent of cation channel activity.
Identifier: GO:2001259
Synonyms: positive regulation of cation diffusion facilitator activity; positive regulation of nonselective cation channel activity
Parent terms: is a positive regulation of ion transmembrane transporter activity; is a positive regulation of cation transmembrane transport
Child terms with annotated genes: positive regulation of proton-transporting ATP synthase activity, rotational mechanism (1)
